# 10-hydroxy-9-(phosphonooxy)octadecanoate phosphatase activity

Organism: Sus scrofa
Source: Gene Ontology annotations
Aspect: molecular function
Evidence codes: IEA electronic annotation

Catalysis of the reaction: (9S,10S)-10-hydroxy-9-(phosphonooxy)octadecanoate + H2O = (9S,10S)-9,10-dihydroxyoctadecanoate + phosphate.

Genes annotated directly (1):
- EPHX2 (epoxide hydrolase 2): enables, IEA

Identifier: GO:0033885
Synonyms: (9S,10S)-10-hydroxy-9-(phosphonooxy)octadecanoate phosphohydrolase activity
Parent terms: is a phosphatase activity
